Organism: Canis lupus familiaris
Source: Gene Ontology annotations
Aspect: molecular function
Evidence codes: IBA biological aspect of ancestor; IEA electronic annotation

Genes annotated directly (3):
- TTYH2 (tweety family member 2): enables, IBA; IEA
- TTYH1 (tweety family member 1): enables, IEA
- TTYH3 (tweety family member 3): enables, IBA; IEA

GO term: volume-sensitive chloride channel activity
Enables the transmembrane transfer of a chloride ion by a volume-sensitive channel. A volume-sensitive channel is a channel that responds to changes in the volume of a cell.
Identifier: GO:0072320
Parent terms: is a volume-sensitive anion channel activity; is a chloride channel activity
